Organism: Homo sapiens
Source: ChEA3 tissue library, all tissues
Content: genes co-expressed with the factor in samples of this tissue

Co-expressed genes (300):
KHSRP, PTBP1, TRIM28, ILF3, LMNB2, HCFC1, U2AF2, INCENP, HNRNPL, PRRC2A, HNRNPUL1, CARM1, EEF2, RCC2, FBXL19, LMNB1, MTA1, ATXN2L, SMARCD1, GATAD2A, KIFC1, SF3A2, NACC1, UBTF, RAVER1,
SPINDOC, SEPTIN9, DCAF15, CAD, MYBL2, SSRP1, VARS1, POLD1, SREBF2, CHERP, MAZ, NUP210, STRN4, HDGF, PRPF19, DAZAP1, INTS1, PRR12, CCAR2, EIF3B, PPP6R1, SCAF1, ZBTB12, HIRA, NELFB,
YBX1, SF1, E2F1, BAG6, REPIN1, GCN1, CHD4, SCRIB, H2AX, NCAPD2, SYMPK, FUS, UPF1, POM121, DDX54, MCM2, TRAF7, SMARCA4, SMPD4, DHX37, PBX2, HNRNPA3, PHRF1, SRRT, ERF,
MTA2, ATAD3A, REXO1, MYBBP1A, KDM5C, EIF4G1, ACIN1, GANAB, SENP3, THOP1, AP3D1, CHTF18, CNOT3, TAF15, SBF1, PRMT1, SETD1A, PARP1, CPSF1, ZNF598, CTB-50L17.10, LONP1, CSNK1G2, HNRNPAB, POLRMT,
HNRNPD, SMG5, TEAD2, CBX2, HNRNPA0, MCM5, ABL1, RCOR2, TRRAP, NT5DC2, ALYREF, PRKCSH, PRPF8, NSD2, BTBD2, SNRNP200, RBM15B, CLUH, UBA1, FBRSL1, UBE2S, FOXM1, XAB2, ZC3H7B, PLCG1,
ATXN7L3, KHDRBS1, LARP1, HNRNPUL2, SART1, KLF16, PES1, MCM4, MOGS, CPSF7, TFDP1, SNRPA, SRRM2, PRRC2B, ZNF865, CIC, EHMT2, TMEM259, POLE, DOT1L, SZRD1, SHMT2, PSMD3, NCOR2, SMARCC1,
QSOX2, HNRNPM, TACC3, FSCN1, CAPN15, TRAF4, SAMD1, ANAPC2, SLC1A5, NONO, NOP9, KPNB1, TTLL12, SNRNP70, INPPL1, RNF44, AKT1, WDR5, NUP205, AHCY, TAOK2, ZNF777, SLC4A2, PCNX3, EIF4H,
SF3A1, PFAS, SRCAP, POLR2A, MDC1, MEN1, RPL8, LLGL1, MCM7, SFPQ, PELP1, KMT2B, CNOT1, GTF3C1, CLASRP, RANGAP1, EP400, UBQLN4, PKN1, CIZ1, SMARCD2, TKT, NDOR1, IRAK1, LIG1,
APH1A, TNPO2, RPL7A, MBD3, ESPL1, HMGA1, MLLT1, USP5, GLYR1, PTMS, POM121C, PABPC4, CDCA5, GNB1, LDB1, DDX11, RAB35, EPHB4, ZNF768, RPS2P5, PPM1G, PPP1R14B, SRF, H1-10, STK11,
NCLN, RPL28, ZNF787, SMARCB1, DNM2, HDAC1, MKI67, RCC1, SND1, PAX5, BAX, RNF40, TCOF1, PABPC1, SERBP1, HASPIN, UBE2O, PKMYT1, DVL3, BSG, CHAF1A, RPL29, TUBB, PPP5C, HNRNPU,
CARMIL2, PCBP1, CSK, PTPN23, SAPCD2, CDT1, ANKRD52, CD19, PKD1P1, SLC7A1, GNB2, SAFB, NCAPG2, FCRLA, DBN1, MAP2K2, NEURL4, EIF3C, DDB1, TOMM40, NOP53, ZMIZ2, ZMYND19, VAV2, PRAG1,
AXIN1, CENPB, KIF26A, ENTR1, EEF1G, DUS1L, TONSL, WIZ, PTPA, TAF6, TRAP1, SUPT6H, MLEC, RPS17, HNRNPK, PKN3, LRRC59, TTYH3, LSM14B, SYNGAP1, HDAC7, AP1B1, MCM3, MED25, RAD23B

Transcription factor: TCF3 (transcription factor 3)
